Organism: Homo sapiens
Source: Harmonizome dataset GeneRIF Biological Term Annotations
Set type: biological term
Association: gene-biological term associations from literature-supported statements describing functions of genes
Measurement: association by literature curation

Genes (27):
ACD, ATM, AURKA, AURKB, BTRC, CDK1, CNOT12, CSNK2A1, FBXO4, GNL3, KAT2A, MRE11, NEK2, PARP1, PINX1, PLK1, POT1, RAD50, RLIM, RTEL1, TERF1, TERF2, TERT, TIMELESS, TINF2,
TNKS, U2AF2

Set: trf1
